CORUM
Organism: Homo sapiens
Source: Enrichr
Each entry lists subunits of a protein complex or assembly.

ATM (ATM homodimer complex (human))
NBN, ATM (ATM-NBS1 complex (human))
ATRIP, ATR (ATR-ATRIP complex (human))
HDAC2, ATR (ATR-HDAC2 complex (human))
HDAC2, CHD4, ATR (ATR-HDAC2-CHD4 complex (human))
DAXX, ATRX (ATRX-DAXX complex (human))
GSK3B, APC, CTNNB1, AXIN1 (AXIN-APC-betaCatenin-GSK3B complex (human))
MAP3K4, AXIN1, DIXDC1 (AXIN-MEKK4-CCD1 complex (human))
POLR2A, HNRNPU, GTF2F1 (Actin-ribonucleoprotein complex (POLR2A, GTF2F1, HNRNPU) (human))
ACTN1, PARVB (Affixin-actinin(alpha) complex (human))
APP (Amyloid beta protein oligomer (human))
GEMIN2, CLNS1A, PRMT5, GEMIN4, SMN1, DDX20, SNRPB (Anti-Sm protein complex (human))
SAP18, RNPS1, ACIN1 (Apoptosis- and splicing-associated protein complex (ASAP-S), SAP18-RNPS1-Acinus-S (human))
APAF1, CYCS (Apoptosome (human))
CASP9, APAF1, CYCS (Apoptosome-procaspase 9 complex (human))
ACTR3, ACTR2, LOC653888, TTLL3, LOC729494, ARPC2, ARPC5 (Arp2/3 protein complex (human))
DCLRE1C, LOC731751 (Artemis-DNA-PK complex (human))
GSK3B, CTNNB1, AXIN1, PPP2R5A (Axin-PP2A A-PP2A C-GSK3-beta-beta-catenin complex (human))
SMAD3, AXIN1 (Axin-SMAD3 complex (human))
CASP8, BCL2, BFAR (BAR-BCL2-CASP8 complex (human))
CSTF3, CSTF2, CSTF1, BRCA1, BARD1 (BARD1-BRCA1-CSTF complex (human))
CSTF2, BRCA1, BARD1 (BARD1-BRCA1-CSTF64 complex (human))
RAD51C, RAD51B, RAD51D, XRCC2 (BCDX2 complex (human))
LOC646626 (BCL10 oligomer complex (human))
LOC646626, MALT1 (BCL10-MALT1 complex (human))
HDAC4, BCL6 (BCL6-HDAC4 complex (human))
HDAC5, BCL6 (BCL6-HDAC5 complex (human))
BCL6, HDAC7 (BCL6-HDAC7 complex (human))
RNF2, RYBP, KDM2B, RING1, HSPA8, PCGF1, BCOR, SKP1 (BCOR complex (human))
GRB2 (BCR-ABL (p185 fusion protein)-GRB2 complex (human))
GRB2, SOS1 (BCR-ABL (p210 fusion protein)-GRB2-SOS1 complex (human))
KDM1A, HDAC1, HDAC2, PHF21A, HMG20B, RCOR1 (BHC complex (human))
INCENP, BIRC5, EVI5, AURKB (BIRC5-AURKB-INCENP-EVI5 complex (human))
KCNMA1, ADRB2 (BKCA-beta2AR complex (human))
KCNMA1, ADRB2, AKAP5 (BKCA-beta2AR-AKAP79 signaling complex (human))
BLM, RMI1, TOP3A, RPA2, RPA3, RPA1 (BLM complex II (human))
BLM, MLH1, RMI1, TOP3A (BLM complex III (human))
BLM, RAD51D, XRCC2 (BLM-RAD51L3-XRCC2 complex (human))
BLM, TOP3A (BLM-TOP3A complex (human))
BLM, TBPL1, TERF2 (BLM-TRF2 complex (human))
